Organism: Homo sapiens
Source: Harmonizome dataset PFOCR Pathway Figure Associations 2024
Set type: pathway
Association: protein-pathway associations extracted from figures in published literature
Measurement: association by literature curation

Genes (10):
- TIRAP (TIR domain containing adaptor protein)
- CD14 (CD14 molecule)
- TBK1 (TANK binding kinase 1)
- TLR4 (toll like receptor 4)
- JAK2 (Janus kinase 2)
- TRAF6 (TNF receptor associated factor 6)
- IRAK4 (interleukin 1 receptor associated kinase 4)
- IRF3 (interferon regulatory factor 3)
- IRAK2 (interleukin 1 receptor associated kinase 2)
- MYD88 (MYD88 innate immune signal transduction adaptor)

Set: PMC3216306__F1
Downregulation of macrophages signalling by Leishmania infection (Pathway Figure Optical Character Recognition, )
Study: PMC3216306
Link: https://pfocr.wikipathways.org/figures/PMC3216306__F1.html
